Gene list: hsa-miR-671-3p
Species: Homo sapiens
Database: Harmonizome dataset MiRTarBase microRNA Targets
Link: http://mirtarbase.mbc.nctu.edu.tw/php/detail.php?mirtid=MIRT037770
Set type: microRNA
Association: target gene-microRNA associations from low-throughput or high-throughput microRNA targeting studies
Measurement: association by data aggregation

Genes (8):
- CHPF2 (chondroitin polymerizing factor 2)
- KIFAP3 (kinesin associated protein 3)
- ERGIC2 (ERGIC and golgi 2)
- UBFD1 (ubiquitin family domain containing 1)
- DIS3L (DIS3 like exosome 3'-5' exoribonuclease)
- GJC1 (gap junction protein gamma 1)
- TMEM223 (transmembrane protein 223)
- HDGF (heparin binding growth factor)
